Organism: Drosophila melanogaster
Source: FlyEnrichr library GO Biological Process GeneRIF Predicted zscore
Set type: genes predicted for the term from their co-expression with genes already linked to it

Genes (84):
- Act88F (Actin 88F)
- Actn (alpha actinin)
- AdamTS-A (ADAM metallopeptidase with thrombospondin type 1 motif A)
- Alas (Aminolevulinate synthase)
- Amph (Amphiphysin)
- Ask1 (Apoptotic signal-regulating kinase 1)
- atl (atlastin)
- beta-Spec (beta Spectrin)
- betaTub97EF (beta-Tubulin at 97EF)
- CenG1A (Centaurin gamma 1A)
- cher (cheerio)
- CLIP-190 (Cytoplasmic linker protein 190)
- cmb (combover)
- Dif (Dorsal-related immunity factor)
- drpr (draper)
- Dys (Dystrophin)
- Eno (Enolase)
- Esyt2 (Extended synaptotagmin-like protein 2)
- Fhos (Formin homology 2 domain containing)
- fln (flightin)
- foxo (forkhead box, sub-group O)
- GluRIIA (Glutamate receptor IIA)
- Gmap (Golgi microtubule-associated protein)
- Gpdh1 (Glycerol-3-phosphate dehydrogenase 1)
- Gpo1 (Glycerophosphate oxidase 1)
- Grip (Glutamate receptor interacting protein)
- GstS1 (Glutathione S transferase S1)
- if (inflated)
- IP3K2 (Inositol 1,4,5-triphosphate kinase 2)
- Kank (kank)
- kon (kon-tiki)
- LamC (Lamin C)
- Lpin (Lipin)
- mAcon1 (Mitochondrial aconitase 1)
- Marf (Mitochondrial assembly regulatory factor)
- Mbs (Myosin binding subunit)
- Mhc (Myosin heavy chain)
- Mhcl (Myosin heavy chain-like)
- Mical (Molecule interacting with CasL)
- Mlp84B (Muscle LIM protein at 84B)
- Mmp1 (Matrix metalloproteinase 1)
- mxt (mextli)
- mys (myospheroid)
- Ncc69 (sodium chloride cotransporter 69)
- Nlg1 (Neuroligin 1)
- Npl4 (Nuclear protein localization 4)
- Nrg (Neuroglian)
- pain (painless)
- Pax (Paxillin)
- PGRP-LC (Peptidoglycan recognition protein LC)
- Pink1 (PTEN-induced putative kinase 1)
- Plp (Pericentrin-like protein)
- Ptp10D (Protein tyrosine phosphatase 10D)
- qsm (quasimodo)
- Rac2 (Rac2)
- RFeSP (Rieske iron-sulfur protein)
- Rim2 (Replication in mitochondria 2)
- rols (rolling pebbles)
- sals (sarcomere length short)
- scb (scab)
- SdhB (Succinate dehydrogenase, subunit B (iron-sulfur))
- SERCA (Sarco/endoplasmic reticulum Ca(2+)-ATPase)
- sesB (stress-sensitive B)
- Sesn (Sestrin)
- shot (short stop)
- sls (sallimus)
- Srpk79D (Serine-arginine protein kinase at 79D)
- Strn-Mlck (Stretchin-Mlck)
- Tango1 (Transport and Golgi organization 1)
- Tg (Transglutaminase)
- Tm1 (Tropomyosin 1)
- tmod (tropomodulin)
- tn (thin)
- tud (tudor)
- tx (taxi)
- up (upheld)
- Usp47 (Ubiquitin specific protease 47)
- wat (waterproof)
- wdp (windpipe)
- Wdr62 (WD repeat domain 62)
- wgn (wengen)
- wupA (wings up A)
- Zasp52 (Z band alternatively spliced PDZ-motif protein 52)
- Zasp66 (Z band alternatively spliced PDZ-motif protein 66)

Gene list: cardiac muscle contraction (GO:0060048)
